Compound: 2-(2-Pyridyl)benzimidazole
Species: Homo sapiens
Database: DSigDB
Evidence: PubChem bioassay activity

Targets (15):
- ARNT (aryl hydrocarbon receptor nuclear translocator): AC50_uM 43.97 uM
- CASP3 (caspase 3)
- GNAO1 (G protein subunit alpha o1)
- NPC1 (NPC intracellular cholesterol transporter 1): Potency 3.9811 uM
- RAB9A (RAB9A, member RAS oncogene family): Potency 2.8184 uM
- RGS4 (regulator of G protein signaling 4)
- RGS7 (regulator of G protein signaling 7)
- RGS8 (regulator of G protein signaling 8)
- SENP6 (SUMO specific peptidase 6)
- SENP7 (SUMO specific peptidase 7)
- SENP8 (SUMO peptidase family member, NEDD8 specific)
- SMN2 (survival of motor neuron 2, centromeric): Potency 3.1623 uM
- STAT1 (signal transducer and activator of transcription 1)
- TACC3 (transforming acidic coiled-coil containing protein 3): AC50_uM 43.97 uM
- TDP1 (tyrosyl-DNA phosphodiesterase 1): Potency 16.3601 uM
